regulation of iron ion transport
Saccharomyces cerevisiae S288C, Gene Ontology annotations

Any process that modulates the frequency, rate or extent of the directed movement of iron ions (Fe) into, out of or within a cell, or between cells, by means of some agent such as a transporter or pore.

Identifier: GO:0034756
Synonyms: regulation of Fe transport; regulation of iron transport
Parent terms: is a regulation of metal ion transport
Regulates: regulates iron ion transport
Child terms with annotated genes: positive regulation of iron ion transport (1)
Aspect: biological process
Evidence codes: IMP mutant phenotype

Genes annotated directly (1):
- GEF1 (Gef1p): involved in, IMP PMID:9520490

Further genes annotated to more specific terms (1):
- AFT1 (DNA-binding transcription factor AFT1)
